# Triacylglyceride Synthesis WP212

Organism: Caenorhabditis elegans
Source: WormEnrichr library WikiPathways 2018
Set type: genes taking part in a curated pathway

Genes (14):
acl-11 acl-2 acl-6 acl-7 ads-1 atgl-1 gly-14 gly-20 gpdh-2 hosl-1 lipl-1 plpp-1.1 R11F4.1 Y53G8B.2
